Organism: Homo sapiens
Source: Enrichr library DisGeNET
Set type: genes associated with a disease
Resource: https://www.disgenet.org

Genes (212):
ABCA12, ACP5, ACTA1, ADAMTS3, AGA, AICDA, AK2, ALMS1, ALPL, AP3D1, ARID1A, ARID1B, ARID2, ASAH1, ATM, B2M, BLM, BLNK, CARD11, CCBE1, CCDC22, CCDC39, CCDC40, CCNO, CD3D,
CD3E, CD3G, CD79A, CD79B, CD81, CD8A, CDCA7, CFAP298, CFTR, CHAMP1, CHRM3, CLCA4, CLCN7, COG4, CORO1A, CR2, CTC1, CTLA4, CTSC, CYBA, CYBB, DCTN4, DKC1, DLL3, DNAAF1,
DNAAF11, DNAAF19, DNAAF2, DNAAF3, DNAAF4, DNAAF5, DNAAF6, DNAH1, DNAH11, DNAH5, DNAI1, DNAI2, DNAJB13, DNAL1, DNMT3B, DRC1, DRC2, DRC4, DSG1, DYNC2I2, ECM1, EDARADD, EHMT1, ELP1, EPG5,
ERF, FAT4, FBLN5, FCGR3A, FLI1, FLNA, FUCA1, G6PC3, GAA, GATA2, GBA1, GMNN, GUSB, HACD1, HELLS, HERC2, HLA-DPB1, HYDIN, IDUA, IER3IP1, IFIH1, IGHM, IGLL1, IL21, IL2RA,
INPPL1, INSR, ITGA7, JAGN1, KAT6B, KIF1A, LCK, LRRC8A, LYST, MAGEL2, MANBA, MAP3K20, MBTPS2, MCIDAS, MCM4, MECP2, MESP2, MKRN3, MKRN3-AS1, MS4A1, MSN, MYL2, NCF1, NCF2, NCF4,
NDN, NECTIN1, NFKB2, NFKBIA, NHP2, NKX2-1, NME8, NOP10, NPAP1, ODAD1, ODAD2, ODAD3, ODAD4, OFD1, PARN, PEPD, PGM3, PIK3R1, POLE, PRTN3, PSAP, PTPN22, PWAR1, PWRN1, RAB3GAP2,
RAG1, RAG2, RPGR, RSPH1, RSPH3, RSPH4A, RSPH9, RTEL1, RUNX2, RYR1, SAMD9L, SCNN1A, SCNN1B, SCNN1G, SDCCAG8, SELENON, SFTPC, SIK1, SLC25A22, SLC26A2, SLC52A3, SMARCA4, SMARCB1, SMARCE1, SMN1,
SMPD1, SNHG14, SNORD115-1, SNORD116-1, SNRPN, SNX10, SOX11, SPAG1, SPINK5, STAT1, STAT3, STING1, STK36, STX1A, TBCE, TCF3, TCIRG1, TCTN3, TERC, TERT, TGFB1, TINF2, TNFSF11, TPM2, TPM3,
TRPS1, TYK2, UMPS, USB1, VPS33A, WAS, WASHC5, WIPF1, WRAP53, ZBTB24, ZMYND10, ZNHIT3

Set: Recurrent respiratory infections
